GO term: epoxide hydrolase activity
Species: Rattus norvegicus
Database: Gene Ontology annotations
Description: Catalysis of the reaction: an epoxide + H2O = an ethanediol.
Identifier: GO:0004301
Parent terms: is a ether hydrolase activity
Child terms with annotated genes: phenanthrene-epoxide hydrolase activity (1); cis-stilbene-oxide hydrolase activity (1); hepoxilin-epoxide hydrolase activity (1)
Aspect: molecular function
Evidence codes: EXP inferred from experiment; IBA biological aspect of ancestor; IDA direct assay; IEA electronic annotation; IMP mutant phenotype; ISO sequence orthology; ISS sequence or structural similarity

Genes annotated directly (5):
- Ephx1 (epoxide hydrolase 1): enables, IDA PMID:8313504; IDA PMID:8314768; IMP PMID:9854022; IBA; 2 more
- Ephx2 (epoxide hydrolase 2): enables, IDA PMID:21217101; IDA PMID:8349641; EXP PMID:8626766; IEA; 1 more
- Ephx3 (epoxide hydrolase 3): enables, IEA; ISO
- Ephx4 (epoxide hydrolase 4): enables, IEA
- Lta4h (leukotriene A4 hydrolase): enables, ISS; IBA; IEA; ISO

Further genes annotated to more specific terms (2):
Alox15 Akr7a2
